KARPAS422 HAEMATOPOIETIC AND LYMPHOID TISSUE
Homo sapiens, Enrichr library Cancer Cell Line Encyclopedia

Set type: genes highly expressed in a cancer cell line relative to other lines
Resource: https://portals.broadinstitute.org/ccle/home

Genes (430):
PPP2R1B, GASK1A, IZUMO4, FNDC1, NT5C3A, LOC100652917, DLGAP1, SOBP, ITIH4, SOCS1, ZNF701, LOC100507250, IGKC, NPAT, LSM6, KIAA1210, MMP11, ZBP1, SLC6A16, DNAJC27, FLT3LG, SLC25A27, XK, CTRL, ZBTB37,
LOC100506659, GCSAM, PLEKHA8, LOC100128751, TTC21A, DLEU2, NLRP4, ZNF276, MOB1A, TNFRSF13C, SHFL, FBXL9P, STK17B, CRLF3, SAMD4A, PTPRT, IFNB1, DHX58, VAMP1, MS4A1, CPLX3, LRRK1, LRCH3, GEN1, LOC100288432,
NOL4, PLEK, ZNF169, ELL3, SPX, RIPOR2, ST6GAL1, IRF7, SNX22, LOC100506071, ZFAND4, DSG1, TCL1A, LRRC4, EED, FAM218A, CD180, LOC100505639, RHOBTB2, DSC1, SLA, SENP5, GNG2, CDV3, TRIM61,
KIF5A, ARL11, DNHD1, CD19, SP140, DUSP13B, BICDL1, CCDC78, RASSF2, LOC100286844, OGN, LOC100507575, NPBWR1, CYBB, EML6, LOC100505622, ERMN, SIGLEC10, PNOC, STAT5B, RNF19B, VPREB3, KCNV2, ZNF549, PNPT1,
SETDB2, TNF, ZBTB49, ARHGAP44, CUL9, GPR18, MILR1, PCDHGB5, DLGAP3, MARCHF8, RBM38, PHF6, ATOSA, WDR27, DNASE1L2, STIMATE, THPO, ZNF106, ITPKB, APC, PDGFD, DAPK2, MRE11, TRIM69, MYBPH,
C19orf73, IFNLR1, XAF1, AGBL2, GH1, KLF12, LAP3, TMEM106A, PROX2, ESR2, ARHGAP25, FAM13A-AS1, HTRA4, PARM1, CD52, POU2AF1, TSPYL2, BANK1, GNGT2, MARCHF1, ADORA2A-AS1, RERE, CAMP, CEND1, HAO2,
LOC100129716, MYO9A, ACAP2, LRGUK, NEU3, EHD3, FAM76A, LINC00852, LOC100505725, TFEB, LOC100507006, TLR1, LOC284632, CCDC17, BFSP2, CWF19L2, HMCES, PKD1L1-AS1, ZNF611, CD247, STOX1, CD1C, ZNF70, C19orf44, MED17,
ENDOU, MTMR8, MKNK2, CAPS2, CHRD, MAPK10, TLR9, LOC100652825, LOC100507034, TXLNB, LOC100506291, LOC100507228, HLA-DRB6, DOK3, KCNK12, FFAR1, LOC100505746, BEST4, DCN, ZNF563, EIF2AK2, NEUROG2, AFF2, PARP15, SNTA1,
IGSF6, ZNF839, TMEM229B, SYVN1, LOC729570, FBXO39, GPR75, NLGN4X, CPNE5, HECA, LTA, ZPBP2, POLR1HASP, STAT2, FLJ41484, BMX, LINC00310, CD37, PPM1K, LINC02880, DZANK1, LDB3, PABIR3, STIM2, HECW1-IT1,
ZNF446, SERPINA9, ZNF780A, ZNF763, CCSER1, FCRL2, VTI1A, CCDC69, FLJ21369, C15orf62, HEXA-AS1, WDFY4, PCDHGC3, ZKSCAN7, LOC100505545, OPRL1, CHIC1, FCRLA, LAMP3, TLR10, ARID4A, FCRLB, LIMD2, IKZF3, BLK,
OR10A3, CAPN14, ATM, POU2F2, PTPN18, OVOL3, TBCC, TSKS, SERPINB9P1, SPI1, CCDC88B, SNRNP27, PTPRJ, L3MBTL4, ZNF490, RAD51B, YJEFN3, SPIB, KCNN3, PPIEL, TAL2, ZNF333, PUS10, GPAM, C1orf220,
SP110, RAB30, IRF8, MPEG1, TDRD6, GARIN1A, BLTP1, RGS13, ELK4, RGS18, MAP1LC3C, CD22, HLA-DOB, LOC100507330, CUL5, SSTR2, TRAF3, KLKB1, HELZ2, CD79A, HTR3A, ABI3, CRIP3, PLCG2, MEGF9,
CELF6, MIDEAS, LINC00324, CFAP70, PTPRC, KMO, LGALS13, INO80C, C11orf65, MS4A12, MYH3, KCNMB4, TMEM18, LOC100130458, RPS6KL1, LOC286149, CDK5RAP3, LDLRAD4, FBXO41, TMEM156, LOC100507424, NIN, CFAP44, NOTCH4, FLJ39582,
MAP2K6, EEPD1, LOC100133039, FCGR2B, LINC00487, TG, AMELY, FAM43A, KBTBD8, RIGI, KATNAL2, LOC285286, OAS2, SHISA8, ZC3H12D, BPTF, MCF2L2, TMEM38B, BCAS4, CARMIL3, ZNF236, CREBZF, ANKRD44, MYRIP, NAPSB,
LOC284837, PARP10, ENHO, ZRSR2, MX2, SMARCB1, MEF2A, FGD2, RRN3P3, ZNF160, SIK2, RUBCN, CD84, DTX1, BCL7A, SPTLC2, GNA13, ANKRD34A, VNN2, HLA-DQA1, RSAD2, GAB3, GORASP1, BCL6, ZNF547,
RASGRP1, MNAT1, ASMTL-AS1, NIM1K, LRRC46, LOC100505729, LRRC39, CD27, PPP1R12C, SLAMF6, TESPA1, GUSBP5, TRMT5, ZNF718, IGKV1D-8, CCL4, CD3G, CD79B, CHIA, ITSN2, PRMT9, METAP2, RAB39A, RALGPS2, KCNAB3,
TRANK1, TLR7, LOC155060, KPNA5, NFATC1, LOC100506502, LY86, LPP-AS2, LOC100129597, CATSPER2, TBXT, STAP1, LOC100505657, WDR19, PPP1R3E, MYBPC2, TNNI1, VCPIP1, MTMR12, RGL4, ALOX5, FCRL3, LOC100505564, FCRL1, ATG2B,
KHDRBS2, MAP4K1, KDM4D, DNAI1, FGL2
